# RFX5

Organism: Homo sapiens
Source: miEAA, miRTarBase mature

microRNAs (4):
- hsa-let-7d-5p
- hsa-miR-196a-5p
- hsa-miR-218-5p
- hsa-miR-484
